Organism: Caenorhabditis elegans
Source: TF2DNA, genes with a predicted binding site upstream (part 5 of 6)

Predicted targets, continued:
B0334.20, glod-4, srz-63, Y37E11AL.2, Y47D7A.6, T25B9.1, M05D6.5, nas-39, D1086.5, Y92H12A.3, mys-2, ins-38, R119.3, hcp-4, serp-1.1, Y116F11A.6, clec-208, C44B11.6, T06C12.11, ZK1058.9, F48A11.2, fbxb-103, Y71H2AM.3, col-54, F10D2.8,
nssp-41, ras-2, Y58A7A.1, T05C1.2, dct-9, gcy-15, apc-17, F36A4.1, sdz-36, Y82E9BL.12, srb-9, W04E12.5, srh-266, Y54G2A.44, F08B12.4, ZK856.5, hot-2, lin-38, Y110A2AM.4, pas-6, F47B8.14, C26C6.6, chin-1, F58B6.1, C35A11.4,
C17C3.6, larp-1, nhr-42, col-116, mtl-2, F27E5.7, spd-2, cest-29, R04F11.2, C08A9.10, F11D5.7, rpc-25, R02F2.5, nhr-70, nac-2, lgc-34, inx-7, F54D12.2, C24A3.2, pxf-1, srj-32, glt-6, ttr-37, epg-9, pudl-1,
nlg-1, ZK1320.9, T28C12.5, clec-90, ptp-4A2, tsp-15, B0041.1, F42E8.1, C15H9.9, prx-5, epi-1, pqn-53, F48A9.2, Y54E2A.10, R10E8.1, rnp-8, F39H12.1, F35E8.1, C05E11.6, Y113G7C.1, taf-11.2, F11C1.10, rgs-8.2, nep-15, mab-10,
F41G3.21, ebax-1, F58B4.7, F35H10.6, F28F9.2, B0281.1, pbs-7, rod-1, C35B1.2, Y57G11C.499, col-184, hrpu-1, gln-2, clec-99, F41G3.20, spn-4, nhr-25, Y23H5B.3, srbc-24, T22F3.2, polg-1, F54H12.4, F20G2.5, srj-5, C28F5.4,
saps-1, C55A6.12, ins-7, Y76B12C.9, irld-66, blos-8, str-217, Y43C5A.4, cox-14, abcx-1, smc-3, gegf-1, K04F1.9, mrpl-38, Y39E4B.13, tmem-258, ptp-1, Y73F8A.15, ceh-85, irld-38, mig-17, ugt-61, ZK353.9, dhhc-4, T06D4.6,
srx-114, fbxb-71, Y37E11AL.9, C50B6.1, Y17G9B.8, K07H8.8, B0410.1, gst-1, K02E11.3, pcyt-2.1, kvs-2, rfip-1, srlf-34, F37A4.4, C33A12.3, Y68A4B.3, Y41D4B.1, Y71G12B.22, ptp-5.3, Y49A3A.4, srx-84, Y38H6C.24, C25H3.16, srh-119, K05D4.9,
T07D10.1, C18E3.3, F59B10.4, K01H12.4, cif-1, nssp-36, szy-20, hrpk-2, klp-3, W03D8.5, W01C9.1, K06G5.3, W03C9.8, srx-12, C34F11.2, Y40A1A.1, pals-10, F53A9.9, Y105C5A.1269, ilcr-1, K05F1.8, F56H6.9, W08E12.7, C18A11.1, tag-335,
F10E9.1, lido-18, F21D9.1, nhr-162, C16C10.9, scl-1, srh-123, T05F1.11, Y59A8B.25, mrps-35, ncap-1, him-14, R13H9.6, Y62E10A.13, nhr-66, C36B7.1, srab-7, prp-8, skr-14, T22F3.7, sod-2, unc-26, him-19, asna-1, srh-223,
F43E12.1, srx-13, cpsf-1, rpl-7, pot-1, F21C10.4, sre-22, ZK484.3, Y36E3A.2, ZK1055.6, F45H10.5, clec-53, srd-47, frpr-18, egl-10, W09C2.10, zig-6, R10E4.3, mdt-11, nprt-1, cir-1, puf-4, R02F11.1, T01B4.3, C24B9.3,
C02H6.3, hda-6, spe-9, ZK1248.11, test-1, H10E21.1, apl-1, Y65B4BL.6, F27E5.8, C51E3.9, scl-9, him-18, lgc-42, W03F9.4, smu-1, nep-2, H39E23.3, mul-1, lrr-1, C13A2.3, sre-7, Y43F8B.7, F23F1.10, B0545.4, Y38F2AL.6,
str-262, msh-4, C17F3.3, ugt-2, Y38E10A.9, R01H2.8, C06G4.4, F19F10.8, T02B11.8, F09C6.14, F58D5.5, srh-216, nstp-4, gst-24, cpsf-3, R07E5.4, Y43F8C.11, Y38E10A.2, T01C8.2, hlh-32, mpz-1, srt-2, Y37E11AM.3, B0507.9, clp-9,
ugt-62, F43C11.7, Y102A11A.2, K09G1.1, K11C4.2, scrm-3, col-103, ncx-10, ckb-1, snf-11, ceh-6, ain-1, clec-243, R04B5.5, sqv-8, K09D9.11, srw-111, F26G1.11, srw-26, F28D9.4, C08F8.15, nssp-72, F18A12.7, hpo-31, ZK105.1,
F47B7.5, Y37F4.1, ztf-31, dnj-15, srz-19, fbxb-50, F29C6.1, hel-1, str-225, F49H12.3, F20D6.12, ubh-4, srw-16, F36G3.3, trpp-10, lgc-6, alg-3, K06H6.5, ZK470.4, aat-1, nas-36, R10D12.13, C34C12.8, B0034.2, oac-46,
nssp-77, ctf-18, C02D5.4, Y43F8C.5, C54G10.1, ZK930.6, gdi-1, C08F1.6, fdx-2, C14C11.1, nhr-272, srx-32, F40A3.4, Y24D9B.1, aqp-4, F46A8.7, idpc-7, R148.4, R106.5, Y57G11C.43, B0218.7, pcp-3, fbxa-51, pes-4, denn-4,
ncs-1, zhp-1, srx-98, zig-5, rpt-1, srg-59, rfc-4, str-161, hpo-7, gale-1, Y110A2AL.3, supr-1, amdh-1, C25B8.8, Y17D7B.3, D2023.1, par-4, lgx-1, cap-1, F54F7.2, lid-1, brf-1, cec-8, irld-52, T09F5.12,
hpo-27, cyp-33E2, ZK512.10, hid-1, srh-38, ZK858.2, fbxb-70, nspg-6, evl-18, glb-34, K07G5.4, D1022.4, tmem-120, pugs-5, C17A2.7, crim-1, Y105E8A.14, oac-28, fbxa-59, W01C8.1, cyc-2.2, ugt-17, pgap-2, mek-1, T05A12.3,
W09G3.8, cec-5, ksr-2, F36A2.10, Y49F6B.9, T05A7.3, C50F2.1, C53D6.10, panl-2, srb-3, C07H4.1, wrt-8, R160.3, F56C9.8, F11A5.6, Y81G3A.2, laat-1, F23D12.7, npr-35, T13C5.6, ugt-38, ZK637.14, mrpl-19, C49C3.6, F11G11.14,
elt-2, C55A1.9, zip-6, mam-3, Y102A11A.5, Y47D3A.21, Y18D10A.4, pssy-2, B0252.3, T13C5.7, ZK1127.4, srx-46, VF13D12L.3, stt-3, W08F4.10, F26E4.7, ttr-58, T04D3.8, cyp-34A2, F44E7.5, lgc-4, vkmt-1, F38A6.5, xrn-2, nduv-3,
wht-3, set-10, srh-305, C12D8.21, gpa-13, F36D3.5, Y57A10C.10, rol-1, npp-25, npr-24, C09G1.3, pcp-5, B0511.12, srd-2, nhr-156, Y71F9AL.10, ccd-5, ipla-1, T25B9.5, ZK813.2, C50E3.5, etfr-1, srw-3, sri-25, pal-1,
tmyb-1, srh-248, dnj-17, F56C3.1, W09C3.1, ipla-3, poml-1, unc-77, srh-245, ceh-34, T23B12.5, B0207.2, str-193, dnj-13, JC8.16, nhr-2, T24B8.4, best-9, W09H1.4, pigs-1, C45G3.4, srlf-12, mtq-2, F46A9.1, T16G1.9,
snf-8, ZK757.1, clec-40, fipr-26, K08D9.4, srbc-48, algn-3, F55E10.1, Y106G6D.2, C53C11.2, Y45F10C.2, ZK1240.11, T11G6.7, dex-1, odr-4, C13B4.1, srh-136, Y59A8B.24, strt-10, clec-147, src-2, mog-5, Y71H2AM.11, sru-45, fbxa-96,
F59E12.9, Y50C1A.2, T10D4.15, npp-7, xpc-1, T03F6.7, egal-1, snr-5, msi-1, hum-8, srt-13, ZK512.8, R07B7.8, F59F5.7, nep-26, msp-76, T09E11.6, Y106G6E.8, oac-29, msp-38, arl-13, T16G1.13, fbxa-38, C03B1.2, bre-4,
Y116A8C.49, hal-2, set-23, D1044.4, C27C12.1, T09F5.1, hlh-34, grl-19, fut-2, Y7A5A.13, F14H12.3, ddi-1, T12D8.10, M116.2, C18H7.12, Y51H4A.22, eri-12, T24C12.3, C32B5.15, mif-2, C09H5.1, T15H9.5, ceh-82, Y54E2A.8, T09F3.2,
K04C1.5, F56C3.5, Y51B9A.8, C34C12.6, F35E12.10, D1054.1, hex-3, F32E10.9, nstp-5, H19J13.2, kbp-4, arrd-9, Y38A10A.7, irld-22, C38H2.2, tctn-1, xxxp-1, cyy-1, golg-2, F46B3.23, Y37H2C.4, Y42H9AR.5, C44E12.1, F59H6.3, ttbk-7,
Y54E2A.4, F45D11.1, C16C8.20, F01F1.11, him-5, odd-1, aex-5, ubxn-3, daf-22, trd-1, irx-1, srx-110, C16A11.5, F22E5.1, nhr-263, acdh-1, phf-14, lim-4, M106.2, F47B10.8, srv-32, C39E9.12, kel-1, gip-1, pitr-3,
srd-1, C43D7.7, alh-7, ZC53.1, Y32H12A.8, asg-1, idpp-2, fbxb-47, ZK512.4, Y105E8A.20, ZK643.7, acl-2, nlp-57, C26E6.1, F53A2.1, hecd-1, fbxb-63, pqn-54, F58H1.6, hpo-32, C16D9.9, C25D7.16, R03G8.1, ZK673.6, haf-7,
ugt-26, rpl-3, srbc-36, cps-6, C24G6.8, npr-11, F54C9.14, sulp-3, fbxa-20, F35C5.1, Y58A7A.5, Y47G6A.3, dpy-19, ptc-3, ztf-15, F55B11.2, rcan-1, cdc-6, R11G1.7, oac-36, T01D1.7, Y111B2A.1, nssp-55, blos-1, Y52E8A.6,
asp-18, F57B9.8, srh-46, K10C2.8, T19H5.7, nsy-4, M01F1.4, lon-3, ger-1, grd-8, Y41E3.18, R02E4.2, C56C10.6, clec-211, F35E8.7, mps-2, C01C4.3, chca-1, C07A9.12, hum-4, sru-7, del-1, pes-7, lgg-1, bpnt-1,
gtnt-40, tag-353, ZK1098.11, F14D2.19, psf-3, T20D4.11, cwp-1, str-178, rtcb-1, T19D2.3, F13B6.2, R11G1.1, Y59H11AR.3, fbxc-32, F49C5.10, C04F12.8, srt-29, nhr-286, 21ur-14945, F26F2.11, K08C7.6, C02F5.12, dct-16, lgc-33, arrd-4,
K07D4.6, nas-29, abhd-12, twk-13, F08G5.3, clec-64, cyp-14A3, ZK945.8, F49C5.12, jmjd-2, ego-1, 21ur-15312, T24A6.20, col-114, rrf-1, srt-70, ztf-16, parg-2, abu-5, glrx-3, C26E1.2, F46F5.4, fbxa-101, rpl-27A, F41E6.7,
F59B1.2, rfp-1, F19C6.2, Y80D3A.16, F10E9.12, srh-47, ttr-36, F59B8.1, cest-1.2, Y49F6B.8, evl-20, T05B9.2, C46E10.3, H10D18.1, otpl-5, F29G6.1, sfxn-2, tbc-20, Y51A2B.5, clp-8, D2005.6, fbxc-43, ztf-17, F27D9.12, F49F1.7,
ost-1, srw-84, F14F8.9, B0205.13, fut-4, ram-5, ZC449.1, dnc-1, mff-1, snpc-1.1, fkh-10, Y53C12B.7, T26H5.9, F53B1.9, thn-5, ags-3, eco-1, pho-14, T09B9.5, T09B4.2, snf-6, Y41C4A.21, nhr-207, Y47G6A.25, C01A2.2,
fkh-4, F54F12.1, set-26, srt-25, F25B4.8, mboa-3, cyp-25A1, srx-136, gnrr-3, adm-4, W04H10.2, T26H5.11, cld-1, H02F09.3, F57C2.4, hrde-1, Y73B3A.3, otpl-2, F07G6.2, fbxb-16, Y7A9A.1, srsy-2, R05D7.1, gtnt-10, F14F8.14,
rict-1, che-3, ikb-1, ZK813.6, F25H5.2, F56C3.10, adt-1, T09F5.10, sre-34, gpa-8, paqr-1, hat-1, chil-22, C18A3.3, sru-19, F35E8.4, cng-3, nduv-2, clec-229, H34I24.1, fipr-17, C46H11.6, elpc-2, E04F6.6, sam-10,
chil-3, mans-1, F47D12.3, trcs-1, phf-15, ZK1037.6, F59D12.2, F22B5.10, ttr-34, F49F1.12, fah-1, nhr-110, math-29, F26F2.4, nlp-17, oac-51, nhr-50, F11A5.9, clec-130, clec-12, C45B11.5, dmsr-4, aat-6, lido-10, C23G10.5,
srt-49, C06A5.10, sma-3, nmtn-1, pacs-1, rab-6.1, asah-2, ZC317.2, mig-39, Y59E9AR.8, ZK1248.20, C18B2.5, mina-1, nssp-57, Y61A9LA.12, Y6G8.9, clec-93, sru-2, hzl-1, vars-1, ceeh-1, nssp-67, ZK593.9, Y38C1BA.1, T22H2.4,
F26F2.9, C53B7.2, Y54G2A.28, ife-1, lin-15A, golg-5, obr-2, F13H8.12, rpl-12, R13H7.2, Y40H7A.4, srbc-22, morc-1, Y15E3A.3, F56A8.4, tbb-4, srz-28, F08G2.4, sru-47, B0261.9, nucl-1, phat-7, F12A10.9, lgc-8, Y38F2AR.10,
prp-39, grif-1, Y54G2A.41, col-50, T07D10.3, C03B1.7, K02B2.6, srv-7, F26F4.8, swan-2, R06A10.4, T08D10.5, gpa-5, cepr-104.1, C45G9.12, F57B9.1, smgl-2, srxa-19, clec-86, Y39A1A.16, C34D1.4, nspd-1, srz-102, C04G6.11, F22B8.7,
C25D7.9, atln-1, max-2, clec-142, B0457.4, ZK1307.4, K12D12.5, rab-30, srxa-16, F08G2.5, clc-9, cyp-35B3, F15E6.5, far-7, Y38H6A.3, R10D12.1, npp-15, K10D2.8, H12I13.6, hpo-28, let-383, nud-1, gst-29, Y43F8B.29, der-2,
npr-4, bet-2, pqn-92, str-222, R05G6.9, R09D1.12, srz-32, fat-5, math-48, C34E10.10, cdk-14, T28A8.8, kcc-1, F28C6.8, spig-1, nhr-79, sec-12, cccp-1, chdp-1, Y113G7B.27, ampd-1, C01A2.6, srz-54, C25E10.4, T13C2.3,
K10C9.4, ifb-2, lpin-1, ZK688.10, fbxa-181, oac-44, H06H21.8, nxf-1, C49C3.11, F26B1.1, Y47D3B.3, ZK616.3, K01A12.4, Y60C6A.1, rgr-1, tsen-54, ZK721.3, F54D5.3, sac-2, ctnb-1, ift-20, M03B6.5, lrp-1, C47E8.1, tba-9,
Y71H2B.11, wdr-31, C15H9.2, H31G24.3, ugt-50, hcp-1, lect-2, tmed-12, daf-15, W10C4.1, tag-290, fmo-4, shw-3, F35H8.1, srh-284, tsp-19, srx-35, egas-2, F53F4.15, itm-2, C49A9.3, C27C12.4, str-224, abu-3, C03B8.2,
col-181, K11D12.6, F36H5.8, C37H5.13, T25B9.3, F14H8.8, mce-1, str-78, dhhc-10, fbxb-59, clh-5, Y23H5B.2, ZK484.6, asp-8, cyp-25A6, vtip-1, best-26, Y105C5B.19, btb-15, cest-5.2, hrpr-1, clh-1, srh-15, T19H12.3, fbxa-131,
AC3.5, C17C3.2, srh-235, eif-2Bgamma, add-2, W03H9.1, C32B5.13, trx-4, sre-51, Y50D4A.5, W07B8.4, kin-24, rip-1, lnkn-1, F43C11.11, rund-1, T08G5.1, E02H4.4, ins-31, ZK287.9, xrn-1, srab-24, mfsc-1, F47F2.2, C53A3.3,
aqp-1, nhr-37, F10A3.17, golg-4, Y22D7AL.7, acr-21, F46B3.15, srbc-40, gar-3, M01G4.1, D1081.4, npp-6, B0496.1, Y38H6C.13, dnj-19, Y75B8A.13, npp-18, gsto-2, srab-26, F14H3.5, F53H4.3, Y19D10A.10, fbxa-213, VY10G11R.1, sssh-1,
madd-4, sre-29, Y39B6A.34, srbc-5, K12B6.11, sto-2, R08H2.10, F55G11.8, F55G11.7, C09F9.1, K09B11.4, C25D7.10, R05D3.6, mtm-10, atfs-1, K01D12.5, C11H1.5, let-70, C14F11.4, K09C6.9, mdt-26, F35G2.3, nsf-1, sec-20, mei-2,
znf-207, F19B10.13, atg-5, K07B1.4, ins-26, Y57A10A.3, R08F11.1, tps-2, fbxc-11, rnh-1.3, ctsa-1.2, M03C11.1, ppm-1.G, inx-5, oac-26, fpn-1.3, sfa-1, F52E10.2, ugt-28, fard-1, scl-23, clec-199, T18D3.6, ZC239.3, T07D4.5,
aagr-2, srv-6, F41G3.3, serr-1, duox-2, gtnt-54, C36E6.2, srt-65, F36H1.3, F52H2.3, ZK666.14, smg-8, clec-106, M03E7.1, dve-1, srj-15, C54E10.6, F55H12.2, idpp-6, T04G9.7, cof-2, C16C8.17, C31H5.1, dpy-28, fis-2,
R02E4.1, sru-22, ZC196.1, srw-65, swsn-2.2, E02A10.5, T23G4.2, Y53F4B.5, flp-27, mrpl-53, nspd-10, fbxa-161, F01G10.10, F42A9.8, sre-24, C17E4.1, atg-3, F20A1.4, F28C10.4, sri-30, C15H11.13, srh-222, nhr-12, T23D5.8, pugs-11,
set-12, skr-21, mlh-1, F59A1.16, klu-1, F22F4.4, sra-6, bath-7, B0393.5, C01G5.4, grd-10, lido-7, nhr-170, fbxb-58, eif-2beta, sdpn-1, txl-1, srv-13, srz-83, popl-5, K01G5.10, C13C4.7, str-220, C54C8.12, lys-1,
perm-4, mec-1, M04D8.4, ttbk-8.1, umps-1, srh-208, C04E12.6, dhs-25, hsp-3, T06C10.3, uggt-1, vab-19, K02H11.9, Y42H9AR.1, pezo-1, sup-17, tfg-1, Y39E4A.1, F26D11.13, str-260, srsx-15, F57E7.2, sos-1, gtnt-42, mig-14,
F40G12.11, str-8, C50A2.3, Y37E11B.1, F44E2.10, C49A9.5, M04D8.5, T28F3.8, Y39B6A.7, tre-2, Y47H9B.2, str-12, fntb-1, Y48A5A.3, ZK909.7, unc-40, Y48A6C.4, cth-2, F15B9.10, ttc-5, F13A7.12, fipr-14, tbcc-1, pelo-1, fbxa-95,
inft-2, rocf-1, spe-18, F57A8.6, marc-2, F59B10.6, rml-1, tag-325, F46H5.2, Y38H8A.1, ucr-2.2, tebp-1, cdc-73, drh-1, flwr-1, gtnt-2, rib-1, F09E10.6, ugt-7, usp-50, pir-1, rbm-3.1, clec-204, F55G11.6, R05A10.5,
ser-2, hda-10, fnip-2, srg-38, coa-5, sek-1, nceh-1, T19E7.6, T07D3.6, T28A8.6, C27A7.3, clpf-1, Y64G10A.10, eva-1, T16G1.6, K10C2.6, nhr-288, C17D12.5, C10A4.9, hlh-6, F30A10.2, F38A1.6, ZK863.1, pch-2, F56D6.9,
M03A1.3, str-101, ilys-2, srsx-3, F44E5.15, Y39H10B.2, T04G9.6, F53H1.3, cutl-10, lis-1, dsb-3, C30A5.16, mdt-22, C16D6.3, srh-50, C08E8.1, taco-1, C10A4.13, lmn-1, kcc-2, srh-246, C06E7.4, cdc-48.1, srab-13, F36D3.4,
ZK154.5, let-391, F55F1.2, col-146, gcy-21, nhr-150, ZK1055.5, sri-11, Y75B8A.33, F23B12.4, Y59A8B.21, hacl-1, age-1, fbxc-45, lgc-56, Y57A10A.14, clec-73, K09E4.4, iff-2, C31H2.4, R107.5, srj-44, Y37E11AM.2, ttll-12, sri-20,
srh-171, T20F5.4, dmsr-6, arl-6, slx-1, Y41D4B.11, C06C6.8, T02G6.3, nab-1, clec-219, R13H4.6, Y48A6C.8, gpd-3, E01G6.1, idpa-1, T04F3.4, crn-1, rnp-3, flp-2, luc-7L, nuaf-3, tin-13, srw-99, ceh-84, hlh-12,
srw-94, lgc-41, nhx-9, Y57G11C.8, nspe-4, aagr-4, spig-5, prel-1, mrpl-45, srab-1, rin-1, F29B9.5, fbxb-43, wnk-1, ZK1193.3, aptf-1, Y69H2.10, Y66H1A.5, nep-7, Y60A3A.19, tbg-1, svh-1, ZK262.19, unc-8, ZK945.7,
rev-1, Y73B3A.7, dmd-9, W03B1.5, pry-1, Y37F4.8, F19C7.3, memi-2, pdi-6, K02E10.7, bath-42, smcl-1, grdn-1, C18A3.7, F14B6.6, T28A11.5, nhr-287, C54E10.8, mnr-1, gtnt-14, T02E9.6, srp-6, W06G6.2, ZK1225.1, pals-32,
Y41D4A.7, Y73B6BL.31, srw-117, agt-2, rpac-40, decr-1.3, sumv-1, W04B5.3, ttc-1, F11A5.17, hpo-12, srg-33, ugt-24, algn-6, Y73B3B.1, twk-28, nlp-1, ugt-1, F07C4.10, hot-9, srw-85, C01B10.3, pha-1, Y82E9BR.19, T28A11.18,
smg-2, tsp-11, R11.3, unc-51, pgph-1, clec-57, W06E11.1, rgs-4, C15H11.1, F40G9.6, C53D6.11, Y49F6C.8, B0205.12, E02D9.1, enpl-1, srh-244, ZC168.2, eri-7, srt-73, R11F4.2, fipr-27, ZK1248.17, Y57G11C.23, C31B8.2, elks-1,
F57B1.6, ZK783.6, str-25, F48A11.4, K07A1.4, F35H12.6, seu-1, ceh-76, mdt-27, sel-11, clec-27, F11D11.4, lgc-25, Y41D4A.4, M01E11.1, acr-8, F34D10.8, vpat-1, F32H2.12, ZK250.2, inx-20, F54B11.8, F01D5.1, F36H5.12, hsp-25,
C30G7.4, ZK666.11, flcn-1, nsph-1.1, tpk-1, lrx-1, F35E12.9, str-32, W02B12.1, mrpl-54, srh-129, C29F5.5, Y55F3BR.7, elc-1, pals-34, clp-6, F55F8.7, fip-7, F09G2.1, puf-9, piit-1, F49F1.5, F25E5.9, nhr-250, Y39A3CR.5,
K08F9.4, K11D12.8, sra-1, F07G11.1, F36D1.15, nhr-166, W02B3.7, fbxa-8, srbc-62, cyp-13A3, K09F6.4, T03F6.9, fbxa-157, cal-2, T22B7.8, str-4, F21C10.3, asp-2, mca-1, R07H5.11, Y38F2AR.13, spcs-3, T28D9.11, Y71H2AM.1, cyn-16,
Y105C5B.3, C30G12.3, K02D3.1, sbp-1, C31H5.4, Y102A5C.40, gpx-8, F43C11.6, bgnt-1.7, fbxc-47, F46H5.4, ZK218.7, wwp-1, F13C5.2, npr-25, ZC196.4, eps-8, T03F7.7, aak-1, T21D12.12, lido-6, Y43F8B.20, csr-1, pas-3, C04F5.2,
nhr-173, R07G3.7, sre-20, srbc-66, ZK418.7, dhsl-4, C52B9.4, Y39F10A.3, dhp-1, Y47H9C.9, cpg-22, acbp-1, nuo-6, nhr-172, F41G3.19, nlp-76, W09C2.7, nhr-67, T09B9.1, elt-4, str-257, srd-5, K04G7.1, C50H11.17, str-263,
lab-1, K09C8.2, F32B6.4, F35C8.8, R12H7.4, F19B10.11, gmps-1, etfa-1, F52C9.5, spig-9, mob-4, F35E12.6, Y17G9A.2, F35G12.7, Y54G2A.11, taf-5, sri-33, gtf-2H3, ttb-1, gfi-3, ced-11, H01M10.2, srh-215, attf-2, sqt-1,
F49C5.7, R02E4.3, Y22D7AR.7, sqt-3, Y47G6A.21, srx-64, srlf-10, F43H9.3, C08F11.1, srw-97, F52C6.14, Y27F2A.10, attf-3, zgpa-1, C14B9.3, T21C9.9, cest-35.2, let-60, scc-3, R08A2.9, K01D12.10, M02D8.5, srw-122, C48D1.1, nemt-1,
molo-1, C17H12.11, syp-4, spig-17, Y57G11C.1130, T15B7.1, klp-11, snt-1, rpb-10, F28A10.2, str-159, parn-2, haf-4, aly-1, C39B10.7, mpst-1, hacd-1, H35N09.2, R02F11.10, K09C6.1, zip-2, mel-32, irld-7, T08D10.4, eftu-2,
ceh-53, T10B5.7, sdz-6, Y76G2A.2, C53B7.6, sto-4, H23N18.6, nhr-58, ceh-30, ces-2, nhr-235, sra-14, ech-1.1, F07E5.7, T05C12.4, F02C12.2, srh-173, M03C11.6, F13H6.4, nhr-4, rnp-7, him-3, sra-30, tmem-24, col-51,
C49C8.2, C45G9.4, K03D3.2, srj-14, fbxb-81, pvf-1, R10D12.10, C14C11.2, eef-1A.2, fbxa-169, C01G12.9, clec-197, fbxb-30, die-1, tat-6, pes-1, gna-2, srbc-64, lido-1, Y56A3A.2, lsd-1, cutl-26, Y51H4A.935, F17C8.6, rabn-5,
srh-31, F16G10.2, R02C2.1, mrpl-58, kin-23, nas-8, pot-2, EGAP4.1, dyf-18, tba-2, C26C6.8, F46C5.4, Y25C1A.13, mrps-2, K02E2.1, Y62E10A.19, C50B6.3, dur-1, gtap-2, ZK430.5, dmsr-9, odr-1, gei-14, sdz-18, tnt-2,
pdl-1, W04A8.4, lgc-15, vav-1, pmk-3, bath-41, srh-219, F55A3.2, unc-103, 21ur-15319, tsp-18, R11A5.6, F10C2.3, ndx-9, T07A9.15, irld-37, W06G6.9, F56H6.1, taap-1, C01G6.4, oig-8, lbp-6, W03B1.3, tars-1, T05C12.11,
Y57A10C.8, gpa-16, egg-1, misc-1, tpxl-1, C01A2.9, T01C1.4, cnnm-5, unc-98, mrpl-35, pbs-3, rme-2, nssp-6, K02E10.6, tank-1, flp-3, igeg-1, gldi-8, E04F6.4, fbxa-142, H11E01.2, npp-21, glit-1, ehbp-1, F26D11.1,
ZC239.15, fbxa-112, Y51H7C.8, cest-1.1, ZK1010.6, Y75B8A.37, bli-5, pgm-2, F53E10.3, srlf-7, F54E2.1, Y54E2A.7, F55H2.7, T24C2.5, ocr-3, goa-1, atn-1, acp-5, F25H5.7, hrg-13, nhr-226, idpp-11, F43E2.6, C06A1.3, slc-17.2,
ceh-33, T08B2.11, epg-7, noca-1, haf-1, fpn-1.2, Y46H3A.5, Y5F2A.4, F59B2.14, warf-1, bath-43, cpsf-2, rei-1, sinh-1, dac-1, F59B2.8, Y57A10A.2, emb-30, damt-1, rpl-26, K01D12.1, osm-7, T08G5.3, cnt-1, msd-4,
F41G3.2, F37A8.2, F21A3.2, gtnt-30, 21ur-12313, clec-253, K08D8.4, F47D12.9, elof-1, F32D1.7, olrn-1, F09C6.15, nuo-4, Y47G6A.32, ceh-58, gst-11, egl-13, pld-1, F23H12.3, nhr-187, C55A6.6, gadr-4, clec-2, plc-4, F26G1.1,
K02E11.10, sqst-4, F52C6.3, trr-1, F25G6.9, fog-3, oac-23, Y39A1A.17, nhr-161, srw-107, F55C9.5, K09F6.7, ttr-20, ZK1290.11, mom-5, Y48G1C.12, cdc-37, glt-5, Y54F10AM.11, F54B8.4, sna-3, F25H2.12, C34C12.2, K12H6.2, K06B4.4,
ceh-92, anp-1, F21A3.4, B0280.17, ari-1.3, mltn-9, anr-11, dao-6, nspb-11, ztf-28, trpp-4, W04G5.9, R05H5.4, rga-5, npax-2, Y32G9A.13, Y37D8A.4, smu-2, C18B2.4, ugt-37, fox-1, srlf-4, C50A2.7, ifa-1, srw-98,
Y68A4A.10, ZC21.9, lhfp-4, irld-56, F47B3.1, srbc-31, T01G1.4, fbxa-115, C35D10.6, srw-145, srh-252, sand-1, C34F6.7, srh-134, T19C9.10, C23G10.10, Y110A7A.9, smi-1, F13H10.8, K07A12.8, nhr-189, mlp-1, F28A10.9, col-129, C06E1.11,
Y82E9BR.6, fbxa-128, W02B3.4, C39D10.9, T23G11.11, EGAP2.1, daf-5, Y6B3B.7, cbd-1, Y74C10AL.2, nep-1, Y66C5A.1, F31D4.8, ZC395.4, C09E8.1, wago-4, C18E9.7, zak-1, nhr-7, T27E7.4, F54B3.4, hira-1, amt-3, tkr-1, Y49F6B.2,
cat-4, Y102A11A.1, nhr-133, bath-5, Y54E5B.2, Y55B1AR.2, srh-116, F59B10.3, C16A11.7, F25E5.5, Y37D8A.8, mtm-3, C04E7.4, ZC204.13, C52D10.1, nol-9, C18H7.7, srh-32, F22H10.5, Y57A10A.7, F42A9.9, F30A10.3, clc-26, raga-1, gfat-2,
bus-12, C55A6.7, icap-1, R155.3, nstp-9, arf-5, R05D3.12, Y77E11A.7, ZC15.5, C28A5.6, acs-23, srh-209, T05G5.5, Y32B12B.2, kel-3, ZK354.8, F52H3.6, gtnt-48, sri-54, spig-18, ZK822.10, mdt-6, mrps-25, srh-165, srx-4,
clec-32, grl-5, urm-1, cyp-23A1, F11A1.2, rpn-13, poml-2, sfxn-5, sra-4, ace-2, nas-33, odr-2, F29B9.12, rsd-6, D2096.5, C53D6.5, K03B4.2, rme-6, Y18H1A.15, fbxa-102, tbc-9, F23F12.13, cest-2.1, F23D12.2, dod-21,
srt-35, ZC581.9, kin-14, W09G3.1, gtnt-53, lov-1, acl-11, pig-1, nrps-1, tufm-1, srxa-2, C18A11.4, Y87G2A.1, npr-9, R10E8.8, W09D10.5, C43F9.5, icmt-1, oac-59, F18G5.5, elt-7, F02A9.1, Y39G8B.7, F49C5.11, hda-11,
fbxc-22, Y54G9A.5, atp-4, grsp-4, galt-1, gst-9, R09B5.11, hap-1, inx-16, nhr-90, ctsa-4.2, C01G10.1, chil-15, ugt-9, C24B5.4, rpms-1, dhs-5, dbd-6, mtm-9, gpx-5, ceh-60, F23C8.8, aqp-9, F16H6.3, mltn-7,
K11H3.5, pqn-96, ZK892.4, nhr-54, snpn-1, F13A2.5, lsl-1, tra-2, C01H6.8, F36H5.4, F35C11.5, R04F11.5, cpi-2, pals-3, lgc-37, crn-3, daf-8, tsp-2, C49G7.10, nhr-228, gogo-1, Y41D4A.6, chil-12, clec-96, F28H7.8,
Y73B3A.8, F10E7.11, F55G1.6, F31F7.1, klf-1, T21E8.7, Y106G6G.2, B0302.4, F59E11.7, fbxo-11.2, F46A8.6, spat-1, twk-4, Y51H7C.9, nhr-92, pqn-78, Y53G8AR.8, F36G9.7, egl-2, fecl-1, B0379.6, F46C3.7, pap-2, ckb-2, srh-51,
B0244.15, trmt-10C.1, F29A7.4, his-71, F35C11.2, Y39A3B.7, srh-204, nsun-4, mua-6, F23B2.7, W08F4.5, tbc-2, glb-6, drd-10, npp-16, mboa-2, rtel-1, Y55D5A.2, atg-13, C15C8.4, Y116A8C.29, ztf-22, txdc-12.2, T23G5.2, hgo-1,
Y14H12B.2, flp-22, oac-43, srg-41, gdh-1, fbxb-36, pals-19, fli-1, C10C5.3, F56C4.2, T05B11.7, gop-3, Y71F9AL.7, Y41E3.22, rle-1, nhr-249, srh-147, F19B10.10, mtm-1, K04H4.5, nep-24, lips-5, C40A11.7, F28H7.2, sra-23,
cah-4, try-13, ndab-2, F47B10.6, ser-4, rpt-2, B0464.6, F38A1.8, T04A6.5, Y47D3A.32, C52E2.2, F54F2.6, Y59H11AR.4, ZK105.8, dsc-1, mbd-2, K04G2.10, T28C12.6, rnf-126, fipr-20, ints-4, Y48B6A.13, cest-28, str-141, tps-1,
W02D3.4, flp-25, srh-4, eri-1, M57.2, nhr-108, sod-5, puf-3, F55G11.10, F54A3.6, F41C6.4, M03F4.6, srw-35, bltp-3B, D1022.5, R07A4.3, mrps-15, rgs-9, swsn-7, R07G3.8, fbxb-66, F38E1.3, mom-1, chup-1, uba-5,
T28C12.2, parg-1, R04A9.9, vps-16, fmo-5, str-40, Y37H2A.14, slc-9B.1, M60.4, txt-12, droe-8, C01H6.4, T11F9.22, vamp-7, cyp-25A3, col-88, npr-27, sri-21, glam-3, ugt-49, C54F6.3, xtr-1, C46H11.1, C25D7.5, F16A11.1,
C47E12.13, vrk-1, C44C10.3, F31F6.1, pas-2, let-363, F55B12.10, srw-30, mus-81, fbxa-45, fbxa-183, R10E8.6, egl-26, Y41C4A.11, nhr-52, Y44A6D.3, srx-77, mrp-7, srab-2, C17B7.14, npp-5, hpo-37, Y39G10AR.9, str-150, abt-1,
srlf-18, grl-28, bli-6, math-45, dpf-2, capa-1, W03D8.9, zyg-9, Y54F10BM.12, B0361.4, srv-34, obr-3, thk-1, anat-1, C02F5.3, F15H10.7, wrt-10, glc-2, F14F7.5, mml-1, Y106G6H.9, F45D11.15, ZK1053.2, lin-25, eas-1,
F37C4.6, H01G02.3, F12A10.8, cpz-1, srj-37, F31A9.2, gtnt-49, T28F3.9, nspa-10, T19H12.6, ZC308.4, C18H2.3, K05C4.7, otpl-4, ZC116.1, F55A12.2, abi-1, gbh-1, sue-1, spr-1, dyrb-1, snx-27, cacn-1, rege-1, col-58,
prmt-5, srh-102, fbxb-13, sre-30, E03H4.4, K11H3.4, srsx-28, rpl-32, clec-198, C05D11.5, K03H1.11, C38C3.3, sdc-1, lonp-2, nphp-2, cpna-5, cav-2, Y50D7A.8, E04F6.15, T12A7.9, fbxa-218, pfs-2, arrd-13, idh-2, F59B2.15,
T02D1.4, D1037.1, F59D6.1, T09B9.4, Y55F3C.4, tbcb-1, F29F11.20, spp-7, oac-25, lim-8, lmd-3, Y73B3A.18, math-46, fbxa-52, Y17G7B.17, Y50D4C.5, oac-45, C05C9.2, irld-2, trap-2, Y57G7A.11, C56G2.4, clc-15, ppfr-4, F35E8.10,
F15H10.5, C07A9.10, Y62H9A.8, R06C7.2, C18D11.10, F53C3.7, W03A5.2, cdd-1, ufm-1, cept-2, srbc-51, srw-22, F40F8.12, F44F1.6, K06A9.3, Y45F3A.8, sti-1, AC8.12, clec-138, glc-1, nol-14, sut-1, apr-1, F53H1.4, gasr-8,
F46E10.2, lin-15B, C41H7.2, tbc-1, clec-77, irld-49, ZK1225.2, clec-105, tyr-4, rpn-12, spe-49, F22B8.3, lpd-6, cdgs-1, C44C10.9, cyp-13A1, ZK637.4, C01G10.6, Y41C4A.17, srh-301, mef-2, col-92, gtnt-17, ZK6.8, rpb-8,
R07D5.2, F13B12.6, C49C3.8, gos-28, yap-1, Y46G5A.38, C14C6.5, sulp-8, bath-30, sec-24.2, C34C12.1, srz-96, D1044.1, F46C5.9, str-130, F45H10.2, math-47, Y97E10C.1, fmi-1, clu-1, cyn-1, W10D9.1, sgk-1, F29B9.8, sru-44,
Y73F8A.20, unc-70, lurp-4, C09E7.10, Y40B10B.1, sri-14, srlf-26, fipr-9, Y39E4B.6, ace-3, Y57A10C.1, ddl-2, arle-14, R07C3.3, pho-13, vps-22, Y69A2AR.27, F27C1.3, Y75B8A.7, srh-104, jnk-1, mua-3, phac-1, C18E9.8, lin-7,
C01G5.3, Y59E9AR.10, pqn-37, efk-1, F28B4.1, C47E8.3, tag-115, ssp-31, srh-48, aex-1, pipp-4P, F49E11.2, F33C8.4, elmd-1, Y116A8C.20, unc-46, dct-6, ncx-5, Y49G5A.1, mrpl-23, F29B9.7, Y53F4B.27, clc-10, cpg-19, C53C11.5,
intk-1, C49C3.10, madd-3, K08F11.1, Y73B3A.21, K08E4.8, Y17G7B.21, R160.4, cyp-13A8, R05D3.8, sra-35, K02E11.6, bath-38, srt-74, strt-7, K07E3.9, Y59E9AR.7, C18C4.7, nspb-3, ttll-11, unc-24, cyp-33D1, 21ur-13277, col-46, R04D3.4,
dnc-2, mxl-1, srt-47, M163.9, che-13, faah-5, Y51A2B.8, W03F11.5, T28C6.7, D2096.7, fic-1, flp-26, ZK1010.5, ZK154.1, sorb-1, T24D5.5, egl-44, abcf-3, K02B9.3, C43E11.12, Y82E9BL.1, gtnt-36, nhr-16, col-78, srn-1,
F41F3.3, Y53C12A.3, pie-1, cin-4, F56A8.3, gcy-11, Y66D12A.30, W08F4.1, spl-3, lars-2, pqn-57, T23D5.3, Y17G7B.23, B0244.5, E01G6.2, clec-262, T10B5.8, srbc-12, Y42H9B.3, Y105E8B.11, wdfy-3, repo-1, npp-2, rrsr-1, C24A8.5,
ZC239.22, C14E2.6, dma-1, K10B3.5, fbxc-8, scpr-1, Y6D1A.2, rpl-36A, srd-32, C04H5.7, abt-6, plc-1, srh-120, C52B9.8, Y61A9LA.3, ppw-1, asm-1, thoc-3, unc-13, srsx-19, C31H5.6, C53A3.1, nlp-71, gcc-1, tftc-1,
acly-2, vps-72, nhr-181, fdgt-1, smrc-1, obr-4, ZC262.5, madf-11, F28B3.6, rpb-3, Y37D8A.5, cpb-2, hpo-26, K09F6.6, tiar-1, irld-32, sri-34, srj-55, gplb-1, F56A4.2, F35F10.10, F42G4.6, wee-1.3, prhg-1, sut-6,
Y105C5B.15, Y116A8C.19, ZC239.4, lin-3, mes-3, F27E5.3, str-233, F39H11.1, Y38F2AR.3, K04F10.2, str-68, C05C8.5, T21C12.8, tomm-40, inx-10, ZK666.12, sru-26, rnh-1.1, C35B1.5, F33E2.5, R07B7.10, T15B7.8, zig-12, oac-3, srbc-2,
pqn-36, K07F5.16, C33C12.4, bca-2, C29G2.3, T19B10.12, smcr-8, mdt-21, clec-212, Y15E3A.5, F32H2.10, fbxa-148, C02F4.4, C16C8.5, aat-4, gsy-1, pgp-11, K11D12.13, C07D10.6, K02B7.3, F38B7.3, Y48G1C.8, F02H6.3, math-15, pod-1,
C06H5.14, F15H10.8, skr-1, mig-15, C50C3.5, ldp-1, cul-2, C04E12.10, T12C9.7, F27C1.1, Y53F4B.14, C35E7.7, srh-76, miro-1, sre-47, R11D1.2, ges-1, C41H7.1, atm-1, osta-3, 21ur-14437, C14C6.3, C27D9.1, Y82E9BR.14, npr-31,
srh-251, fbxb-87, fat-6, twk-2, rpn-11, irld-63, mihp-2, C07D8.5, srh-264, smp-1, C25F9.15, amph-1, bcs-1, F26A3.5, chmp-7, tyr-2, R12E2.15, ttr-14, vnut-1, dis-3, glc-4, pbo-5, srj-16, srsx-6, K04G11.3,
Y39G10AR.32, C37C3.12, C14A4.6, mig-18, Y59E1B.1, idpp-3, F23H11.5, T25F10.1, ugt-6, Y51A2B.9, Y73F8A.33, srbc-43, C17F4.8, fbxb-64, pdha-1, srsx-29, R05D3.3, sdz-8, F46E10.18, nssp-58, btb-5, nte-1, prx-19, aexr-2, nhr-132,
msp-59, F38H4.4, erl-1, set-25, coq-2, C54G6.2, dot-1.4, F47C12.12, osm-1, Y68A4A.13, hasp-1, wrt-4, W03G11.4, R12E2.6, F22F4.5, arrd-24, npr-43, Y71F9AL.8, ceh-49, fce-1, K10B4.1, F57A8.10, F28C10.1, Y71G12B.7, uso-1,
F10D11.6, F31D4.2, nhr-194, B0379.7, lgc-30, rabr-1, F48C1.5, F55C9.14, W03G11.3, E04F6.9, str-248, Y17G9A.4, T20D4.12, W04D2.4, F10G2.2, Y57G11C.3, W04C9.2, T11B7.2, tmc-1, frpr-12, Y119C1A.1, timm-23, F23F12.12, ymel-1, ptr-1,
B0207.11, T01D3.3, T09F3.4, rps-21, set-31, cmt-1, col-80, rpl-37.2, xbx-9, W03G9.10, R10F2.5, EEED8.15, cup-2, T25G12.1, sys-1, pfd-1, ani-2, dbd-17, sucl-2, sel-1, T05G5.4, bli-4, F46B6.5, F14D7.12, F02C9.1,
srg-48, spv-1, dct-5, nhr-259, pros-1, ZK836.3, apx-1, ZK899.7, spex-1, rskn-2, Y41C4A.8, T05A7.1, clec-207, Y102A5C.36, sre-37, C01G10.17, vem-1, nssp-39, ttr-5, cec-3, B0035.21, fbxc-28, B0034.4, nssp-35, nhr-285,
ZK1240.4, H38K22.4, Y65B4BR.1, str-183, F11D5.5, hst-3.1, C04F12.12, F25G6.8, T07D3.9, F44D12.10, C24H10.3, R07B1.13, znf-706, dpf-7, faah-2, W08F4.3, dod-18, Y97E10AL.1, Y52E8A.2, ttr-22, C30E1.3, str-265, gpx-4, col-163, lgc-5,
gtnt-46, ZK856.18, spat-2, T26C5.2, ant-1.1, arrd-15, B0228.1, rde-12, sor-3, ZK265.7, F15H10.12, eelo-2, sft-1, pak-2, math-50, B0403.3, srh-125, nhr-165, Y76A2B.4, F45F2.9, C37A2.8, K08B5.2, lotr-1, mrp-2, F33D11.7

Transcription factor: hmg-12 (High mobility group protein hmg-12)
